Organism: Homo sapiens
Source: Enrichr library Tissue Protein Expression from ProteomicsDB
Set type: proteins with high abundance in a cell line or tissue by mass spectrometry
Resource: https://www.proteomicsdb.org/

Genes (301):
ACVR1, PIGW, TMEM229B, TSGA13, RWDD2A, E2F5, MAP3K11, BBIP1, FEV, SOST, YIF1B, ZMYM5, CIRBP-AS1, INTS6L, SLC33A2, C1QTNF12, RBM46, CLEC12B, DLC1, YPEL3, STK16, SP9, ABCG5, TNK1, MAP3K1,
SLC44A3, MAGEA6, ZNF285, ZNRF4, NANOGNB, KRT37, KLHL20, PCDHGA2, SNAP91, INCENP, WEE1, MRPL36, MGAM, GPR19, RICTOR, CLK2, ZNF248, ADRA1B, FOXRED1, C2CD4B, GRK1, ZNF550, YRDC, TSPAN5, ZNF780A,
MAGEB1, CCNG1, SLC16A12, SFTA3, NPAS1, CEACAM20, WLS, KRABD1, PORCN, SPSB4, LINC00299, DCLRE1B, PGBD2, ZNF839, TMEM101, FKBP6, TUBD1, PCDHB13, ZNF549, ROM1, CHEK1, SLC2A11, CCDC24, JAG2, ALG8,
ANKRD60, CCNB1IP1, NKX6-3, PAK6, BTN2A2, FAM182A, TBC1D8, LINC03122, G6PC3, CDK6, FANCA, OR4K17, NPY5R, MET, ZNF252P-AS1, OR4D6, CGRRF1, MBOAT1, OR4K13, SLC1A3, DDX11L8, GPR55, ZNF577, CBLN3, FADS1,
NLGN4Y, SERPINB2, NPRL2, SLC38A5, CSNK1E, OLIG3, WNT3, CYP2A13, STRA6, DPP8, NEBL, NOX3, MMP28, SZT2, MAGEB17, DOLK, CDYL2, TTLL1, ATAD3B, MDS2, PBOV1, DUSP1, DCAF4, ZNF512, SLC24A4,
SENP1, SLC71A2, PKIB, HMHB1, SDC4, CACNG7, SLC1A2, PRELID3B, BEST4, PKMYT1, ZNF500, ACVR2A, TANK, ABL2, TNFRSF11A, TRIM31, PCDH11Y, LRRC9, DSE, GJB7, ZMAT5, GBA1, SSX4, TMPRSS11F, ZNF107,
GTF2B, MYL1, ZDHHC13, LINC03042, C22orf39, MRPL27, FBXL14, ARL4D, SH3BP4, LINC00208, FAM167A, SPATA12, RDH10, MAP3K4, PCDH20, RNF145, PPP4R1L, TUBA4B, KLHL18, PRECSIT, AURKA, XPA, CBX8, UPP1, TESK1,
MYNN, TMEM240, TMEM18, UBAC2, SACK1D, COL17A1, HHEX, BTBD19, CACNB3, CILP2, OR5D14, AMPD1, ETV7, KLF7, TRUB2, CDCA8, NCAPG2, SLC39A13, SPATA9, CSNK1G3, AKIP1, KCNA2, ZNF436, FGF21, ZFAND2A,
AURKB, TLR4, ZNF793, CIBAR2, KLHL13, NOPCHAP1, PRR14L, OR5AC2, ZNF404, C5orf52, OR14J1, CCNJL, PCSK4, PMCH, RCAN1, TEX15, LIMK2, CEP164, KCNT1, LINC03040, TMEM209, BCL2A1, C15orf61, CCNQ, TRAF7,
PLPP6, RHBDD2, TBX6, DYNLT4, NCAPD3, MAPKAP1, FOXO6, SLC22A14, PIP5KL1, LINC00301, SERTAD4, CCNH, SLC35B4, NPSR1, POLH, MAP4K2, ALG9, TADA2A, MZT2A, MAGEE2, MARK3, TMEM138, BBS4, BMP2KL, MAP4K3,
SLC6A17, ZFHX3, RNF26, IL7R, CCDC57, ZNF322, TTC6, SBK2, PAQR7, C12orf56, HEY1, UQCRFS1P1, WDR53, EIF2AK1, NFKBIL1, KCNN4, SLC35A2, RIN1, CXorf58, KLHDC1, PRSS53, PDCL2, KDM4D, LCK, PTAR1,
PIP5K1B, PPP1R27, TRBC1, MELK, GRM8, C16orf95, OR51F2, PVRIG, BMP2K, CLDN9, DYDC2, ST6GALNAC3, GNRH2, H3-5, ZBTB41, ZNF324B, PNPLA3, ST7, ZSWIM5, PET117, SACK1A, GCNT2, TSPAN10, ZSCAN4, MMS22L,
YY2

Gene list: UTSCC74A
